microRNA set: eye development (GO:0001654)
Species: Homo sapiens
Database: miEAA, GO Annotations indirect mature

microRNAs (617):
hsa-miR-6130, hsa-miR-873-5p, hsa-miR-5583-5p, hsa-miR-4503, hsa-miR-876-3p, hsa-miR-6893-5p, hsa-miR-374a-5p, hsa-miR-206, hsa-miR-4790-3p, hsa-miR-7-2-3p, hsa-miR-378a-3p, hsa-miR-6735-3p, hsa-miR-30b-5p, hsa-miR-7152-5p, hsa-miR-617, hsa-miR-374b-5p, hsa-miR-5698, hsa-miR-21-5p, hsa-miR-7110-3p, hsa-miR-340-5p, hsa-miR-7847-3p, hsa-miR-210-3p, hsa-miR-7153-3p, hsa-miR-3667-3p, hsa-miR-615-3p,
hsa-miR-6873-3p, hsa-miR-134-5p, hsa-miR-378e, hsa-miR-193b-3p, hsa-miR-6791-3p, hsa-miR-6873-5p, hsa-miR-3122, hsa-miR-2276-5p, hsa-miR-222-3p, hsa-miR-1251-5p, hsa-miR-1206, hsa-miR-4719, hsa-miR-10b-5p, hsa-miR-5699-3p, hsa-miR-663a, hsa-miR-6825-5p, hsa-miR-365a-3p, hsa-miR-3675-3p, hsa-miR-105-5p, hsa-miR-6894-5p, hsa-miR-6851-5p, hsa-miR-4428, hsa-miR-493-5p, hsa-miR-15b-5p, hsa-miR-4649-3p,
hsa-miR-4722-3p, hsa-miR-6797-5p, hsa-miR-6511b-5p, hsa-miR-3613-3p, hsa-miR-6513-5p, hsa-miR-877-5p, hsa-miR-197-3p, hsa-miR-450a-1-3p, hsa-miR-4472, hsa-miR-6793-5p, hsa-miR-301b-3p, hsa-miR-5585-5p, hsa-miR-361-3p, hsa-miR-613, hsa-miR-1-3p, hsa-miR-3126-5p, hsa-miR-4446-5p, hsa-miR-651-3p, hsa-miR-200a-5p, hsa-miR-132-3p, hsa-miR-6834-5p, hsa-miR-548e-5p, hsa-miR-23b-5p, hsa-miR-26b-5p, hsa-miR-6780a-5p,
hsa-miR-7973, hsa-miR-192-5p, hsa-miR-4710, hsa-miR-323a-5p, hsa-miR-8485, hsa-miR-6749-3p, hsa-miR-4711-3p, hsa-miR-4755-5p, hsa-miR-6080, hsa-miR-548t-5p, hsa-miR-6733-3p, hsa-miR-149-3p, hsa-miR-6853-3p, hsa-miR-6809-5p, hsa-miR-6505-3p, hsa-miR-423-5p, hsa-miR-6507-3p, hsa-miR-6875-5p, hsa-miR-10a-5p, hsa-miR-1251-3p, hsa-miR-6510-5p, hsa-let-7a-3p, hsa-miR-99a-5p, hsa-miR-4311, hsa-miR-1247-3p,
hsa-miR-4665-5p, hsa-miR-4650-5p, hsa-miR-215-5p, hsa-miR-616-5p, hsa-miR-372-5p, hsa-miR-588, hsa-miR-3124-3p, hsa-miR-1909-3p, hsa-miR-508-5p, hsa-miR-6895-5p, hsa-miR-4433a-3p, hsa-miR-20b-5p, hsa-miR-665, hsa-miR-326, hsa-miR-454-3p, hsa-miR-522-3p, hsa-miR-1225-3p, hsa-miR-34b-3p, hsa-miR-6835-3p, hsa-miR-320a-3p, hsa-miR-4284, hsa-miR-1972, hsa-miR-4753-3p, hsa-miR-3689f, hsa-miR-4761-5p,
hsa-miR-126-3p, hsa-miR-212-3p, hsa-miR-6787-5p, hsa-miR-3609, hsa-miR-4433b-5p, hsa-miR-645, hsa-miR-3689c, hsa-miR-524-5p, hsa-miR-573, hsa-miR-7160-5p, hsa-miR-3175, hsa-let-7d-5p, hsa-miR-3672, hsa-miR-3661, hsa-miR-1296-3p, hsa-miR-6748-3p, hsa-miR-139-3p, hsa-miR-517-5p, hsa-miR-4677-3p, hsa-miR-4789-5p, hsa-miR-943, hsa-miR-26a-5p, hsa-miR-4796-3p, hsa-miR-4638-5p, hsa-miR-5587-5p,
hsa-miR-519d-3p, hsa-miR-4507, hsa-miR-208a-5p, hsa-miR-378d, hsa-miR-371b-5p, hsa-miR-6715b-3p, hsa-miR-5011-5p, hsa-miR-6895-3p, hsa-miR-6811-3p, hsa-miR-4269, hsa-miR-4709-5p, hsa-miR-4478, hsa-miR-204-5p, hsa-miR-196b-5p, hsa-miR-6811-5p, hsa-miR-1275, hsa-miR-17-5p, hsa-miR-6829-3p, hsa-miR-7156-3p, hsa-miR-106a-5p, hsa-miR-4646-3p, hsa-miR-6785-5p, hsa-miR-4289, hsa-miR-98-3p, hsa-miR-3689a-3p,
hsa-miR-335-5p, hsa-miR-106b-3p, hsa-miR-4513, hsa-miR-378c, hsa-miR-3664-5p, hsa-miR-6771-5p, hsa-miR-548p, hsa-miR-6855-3p, hsa-miR-7158-5p, hsa-miR-624-3p, hsa-miR-140-5p, hsa-miR-124-3p, hsa-miR-149-5p, hsa-miR-449b-5p, hsa-miR-497-5p, hsa-miR-193a-3p, hsa-miR-1307-3p, hsa-miR-4524a-3p, hsa-miR-31-3p, hsa-miR-3185, hsa-miR-3616-5p, hsa-miR-4673, hsa-miR-1255a, hsa-miR-5582-3p, hsa-miR-6760-5p,
hsa-miR-3194-3p, hsa-miR-378b, hsa-miR-1306-5p, hsa-miR-29c-3p, hsa-miR-583, hsa-miR-30b-3p, hsa-miR-30c-5p, hsa-miR-4744, hsa-miR-5571-3p, hsa-miR-4747-5p, hsa-miR-22-3p, hsa-miR-138-5p, hsa-miR-6892-3p, hsa-miR-4439, hsa-miR-552-3p, hsa-miR-1292-5p, hsa-miR-6858-3p, hsa-let-7i-5p, hsa-miR-297, hsa-miR-18a-3p, hsa-miR-1268b, hsa-miR-378i, hsa-miR-4295, hsa-miR-330-3p, hsa-miR-1908-5p,
hsa-miR-4728-5p, hsa-miR-218-5p, hsa-miR-664a-3p, hsa-let-7f-2-3p, hsa-miR-182-3p, hsa-miR-3161, hsa-miR-1253, hsa-miR-6783-5p, hsa-let-7c-5p, hsa-miR-500b-3p, hsa-miR-7705, hsa-miR-3173-3p, hsa-miR-128-3p, hsa-miR-148a-3p, hsa-miR-32-3p, hsa-miR-4780, hsa-miR-3925-3p, hsa-miR-548au-3p, hsa-miR-5001-3p, hsa-miR-7106-5p, hsa-miR-653-5p, hsa-miR-887-5p, hsa-miR-579-3p, hsa-let-7e-5p, hsa-miR-5580-3p,
hsa-miR-548ah-5p, hsa-miR-526b-3p, hsa-miR-455-5p, hsa-miR-1273h-5p, hsa-miR-4464, hsa-miR-192-3p, hsa-miR-548n, hsa-miR-6734-5p, hsa-miR-4779, hsa-miR-6822-5p, hsa-miR-6870-5p, hsa-miR-6516-5p, hsa-miR-1321, hsa-miR-335-3p, hsa-miR-183-5p, hsa-miR-3129-3p, hsa-miR-93-5p, hsa-miR-642a-5p, hsa-miR-16-5p, hsa-miR-7151-3p, hsa-miR-607, hsa-miR-184, hsa-miR-3927-3p, hsa-miR-4723-5p, hsa-miR-7154-3p,
hsa-miR-4745-5p, hsa-miR-8085, hsa-miR-140-3p, hsa-miR-450b-5p, hsa-miR-510-3p, hsa-miR-6801-5p, hsa-miR-378h, hsa-miR-107, hsa-miR-5683, hsa-miR-339-5p, hsa-miR-3529-3p, hsa-miR-599, hsa-miR-3065-5p, hsa-miR-6779-5p, hsa-miR-1264, hsa-miR-1301-3p, hsa-miR-4801, hsa-miR-6733-5p, hsa-miR-6746-5p, hsa-miR-6127, hsa-miR-3136-5p, hsa-miR-223-5p, hsa-miR-3156-3p, hsa-miR-98-5p, hsa-miR-4722-5p,
hsa-miR-4699-3p, hsa-miR-766-3p, hsa-miR-6731-5p, hsa-miR-3689b-5p, hsa-miR-198, hsa-let-7f-5p, hsa-miR-501-5p, hsa-miR-558, hsa-miR-3681-5p, hsa-miR-31-5p, hsa-miR-519c-3p, hsa-miR-429, hsa-miR-590-3p, hsa-miR-3163, hsa-miR-6836-3p, hsa-miR-4685-3p, hsa-miR-142-5p, hsa-miR-27a-3p, hsa-miR-4676-5p, hsa-miR-6808-5p, hsa-miR-4644, hsa-miR-6766-3p, hsa-miR-4668-3p, hsa-miR-3120-5p, hsa-miR-155-5p,
hsa-miR-6739-5p, hsa-miR-580-5p, hsa-miR-4772-3p, hsa-miR-7-1-3p, hsa-miR-200b-5p, hsa-miR-10a-3p, hsa-miR-145-5p, hsa-miR-1260b, hsa-miR-519b-3p, hsa-miR-765, hsa-miR-6887-3p, hsa-miR-7853-5p, hsa-miR-6832-3p, hsa-miR-4692, hsa-miR-6834-3p, hsa-miR-561-3p, hsa-miR-6885-3p, hsa-miR-103a-3p, hsa-miR-5688, hsa-miR-6888-3p, hsa-miR-4533, hsa-let-7f-1-3p, hsa-miR-199a-5p, hsa-miR-15a-5p, hsa-miR-3184-5p,
hsa-miR-6728-3p, hsa-miR-605-3p, hsa-miR-4514, hsa-miR-3153, hsa-miR-1277-5p, hsa-miR-20a-5p, hsa-miR-6792-5p, hsa-miR-888-3p, hsa-miR-3666, hsa-miR-3665, hsa-miR-3689a-5p, hsa-miR-6770-5p, hsa-miR-208b-5p, hsa-miR-3689b-3p, hsa-miR-4725-3p, hsa-miR-4795-5p, hsa-miR-3913-5p, hsa-miR-6800-3p, hsa-miR-4731-3p, hsa-miR-144-3p, hsa-miR-664b-3p, hsa-miR-485-5p, hsa-miR-302c-5p, hsa-miR-500a-5p, hsa-miR-100-3p,
hsa-miR-6875-3p, hsa-miR-1276, hsa-miR-23a-5p, hsa-miR-548ax, hsa-miR-5584-3p, hsa-miR-4421, hsa-miR-503-5p, hsa-miR-4271, hsa-miR-758-3p, hsa-miR-1827, hsa-miR-6816-5p, hsa-miR-202-3p, hsa-miR-200a-3p, hsa-miR-4739, hsa-miR-130a-3p, hsa-miR-3679-3p, hsa-miR-211-5p, hsa-miR-3940-5p, hsa-miR-1268a, hsa-miR-6856-5p, hsa-miR-141-3p, hsa-miR-302d-5p, hsa-miR-3180, hsa-miR-4525, hsa-miR-548at-5p,
hsa-miR-4756-5p, hsa-miR-6823-5p, hsa-miR-7158-3p, hsa-miR-3690, hsa-miR-6854-5p, hsa-miR-6780b-5p, hsa-miR-5004-5p, hsa-miR-301a-3p, hsa-miR-1255b-5p, hsa-miR-6849-5p, hsa-miR-4480, hsa-miR-638, hsa-miR-522-5p, hsa-miR-6790-3p, hsa-miR-3655, hsa-miR-181b-5p, hsa-miR-6882-3p, hsa-miR-511-3p, hsa-miR-375-3p, hsa-miR-153-5p, hsa-miR-4481, hsa-miR-934, hsa-miR-130b-3p, hsa-miR-1185-2-3p, hsa-miR-6841-3p,
hsa-miR-4742-5p, hsa-miR-6778-3p, hsa-miR-92a-3p, hsa-miR-760, hsa-miR-1286, hsa-miR-5047, hsa-miR-432-3p, hsa-miR-6799-5p, hsa-miR-552-5p, hsa-miR-4684-5p, hsa-miR-3689e, hsa-miR-296-3p, hsa-miR-623, hsa-miR-33a-3p, hsa-miR-200b-3p, hsa-miR-324-5p, hsa-miR-181a-5p, hsa-let-7a-5p, hsa-miR-130b-5p, hsa-miR-6867-5p, hsa-miR-195-5p, hsa-miR-1185-1-3p, hsa-miR-1252-5p, hsa-miR-940, hsa-miR-424-5p,
hsa-miR-324-3p, hsa-miR-484, hsa-miR-302b-5p, hsa-miR-4748, hsa-miR-5009-5p, hsa-miR-129-5p, hsa-miR-3662, hsa-miR-6830-3p, hsa-miR-4697-3p, hsa-miR-5010-5p, hsa-miR-373-5p, hsa-miR-6792-3p, hsa-miR-6780b-3p, hsa-miR-6730-3p, hsa-miR-3940-3p, hsa-miR-5590-3p, hsa-miR-6747-3p, hsa-miR-4310, hsa-miR-6817-3p, hsa-miR-4302, hsa-miR-1181, hsa-miR-6514-3p, hsa-miR-5689, hsa-miR-3118, hsa-miR-4758-5p,
hsa-miR-942-5p, hsa-miR-6871-5p, hsa-miR-378f, hsa-miR-3180-3p, hsa-miR-600, hsa-miR-488-3p, hsa-miR-6821-3p, hsa-miR-4768-3p, hsa-miR-103b, hsa-miR-6890-3p, hsa-miR-3689d, hsa-miR-7111-5p, hsa-miR-331-3p, hsa-miR-6758-5p, hsa-miR-191-5p, hsa-miR-203b-3p, hsa-miR-3121-5p, hsa-let-7g-5p, hsa-miR-4680-5p, hsa-miR-8059, hsa-miR-449a, hsa-miR-3196, hsa-miR-625-5p, hsa-miR-657, hsa-miR-3074-5p,
hsa-miR-1249-5p, hsa-miR-4524a-5p, hsa-miR-183-3p, hsa-miR-4510, hsa-miR-6750-5p, hsa-miR-6758-3p, hsa-let-7b-5p, hsa-miR-1226-5p, hsa-miR-1236-3p, hsa-miR-619-3p, hsa-miR-7-5p, hsa-miR-6891-5p, hsa-miR-4701-5p, hsa-miR-376a-3p, hsa-miR-3929, hsa-miR-6857-3p, hsa-miR-19a-3p, hsa-miR-631, hsa-miR-3911, hsa-miR-5006-3p, hsa-miR-4287, hsa-miR-1250-3p, hsa-miR-371a-5p, hsa-miR-422a, hsa-miR-1304-3p,
hsa-miR-4679, hsa-miR-29b-3p, hsa-miR-34a-5p, hsa-miR-6831-5p, hsa-miR-6715b-5p, hsa-miR-6795-3p, hsa-miR-3924, hsa-miR-7106-3p, hsa-miR-4645-5p, hsa-miR-133b, hsa-miR-6727-3p, hsa-miR-4743-3p, hsa-miR-6722-3p, hsa-miR-548c-3p, hsa-miR-562, hsa-miR-34c-5p, hsa-miR-4524b-5p, hsa-miR-3671, hsa-miR-6081, hsa-miR-188-3p, hsa-miR-6129, hsa-miR-6884-5p, hsa-miR-125a-3p, hsa-miR-6798-5p, hsa-miR-4471,
hsa-miR-6807-5p, hsa-miR-6830-5p, hsa-miR-19b-3p, hsa-miR-146a-5p, hsa-miR-329-5p, hsa-miR-6826-3p, hsa-miR-4433b-3p, hsa-miR-8058, hsa-miR-4691-5p, hsa-let-7b-3p, hsa-miR-190a-3p, hsa-miR-646, hsa-miR-1238-5p, hsa-miR-4500, hsa-miR-214-5p, hsa-miR-4447, hsa-miR-6796-3p, hsa-miR-376b-3p, hsa-miR-6744-5p, hsa-miR-4705, hsa-miR-4652-3p, hsa-miR-4458, hsa-miR-7157-5p, hsa-miR-203a-3p, hsa-miR-3145-5p,
hsa-miR-4804-5p, hsa-miR-4762-5p, hsa-miR-4306, hsa-miR-181d-5p, hsa-miR-4755-3p, hsa-miR-639, hsa-miR-106b-5p, hsa-miR-4782-3p, hsa-miR-483-5p, hsa-miR-4778-3p, hsa-miR-877-3p, hsa-miR-7855-5p, hsa-miR-185-5p, hsa-miR-223-3p, hsa-miR-5196-5p, hsa-miR-137-3p, hsa-miR-1233-3p, hsa-miR-6838-5p, hsa-miR-3134, hsa-miR-4477a, hsa-miR-6793-3p, hsa-miR-1203, hsa-miR-122-5p, hsa-miR-561-5p, hsa-miR-548ao-5p,
hsa-miR-575, hsa-miR-520d-5p, hsa-miR-6864-3p, hsa-miR-574-5p, hsa-miR-548az-5p, hsa-miR-519a-3p, hsa-miR-6133, hsa-miR-125b-5p, hsa-miR-101-3p, hsa-miR-766-5p, hsa-miR-6808-3p, hsa-miR-6883-5p, hsa-miR-1193, hsa-miR-219a-5p, hsa-miR-6741-3p, hsa-miR-6870-3p, hsa-miR-495-3p
